# Regulation Of Gene Expression In Late Stage (Branching Morphogenesis) Pancreatic Bud Precursor Cells R-HSA-210744

Organism: Homo sapiens
Source: Enrichr library Reactome 2022
Set type: genes taking part in a curated pathway
Resource: https://reactome.org/download-data

Genes (16):
KAT2B NEUROG3 MAML3 MAMLD1 MAML2 KAT2A GATD3 SNW1 MAML1 ONECUT3 RBPJ NOTCH1 HNF1B CREBBP ONECUT1 EP300
